Organism: Homo sapiens
Source: miEAA, GO Annotations indirect mature

microRNAs (321):
hsa-let-7c-5p hsa-let-7e-5p hsa-miR-1-3p hsa-miR-101-3p hsa-miR-103a-3p hsa-miR-105-5p hsa-miR-106a-3p hsa-miR-106a-5p hsa-miR-106b-3p hsa-miR-106b-5p hsa-miR-107 hsa-miR-10a-5p hsa-miR-10b-5p hsa-miR-122-5p hsa-miR-1228-5p hsa-miR-1237-5p hsa-miR-1248 hsa-miR-1250-3p hsa-miR-1275 hsa-miR-1277-5p hsa-miR-128-3p hsa-miR-1285-3p hsa-miR-1286 hsa-miR-1287-5p hsa-miR-129-5p
hsa-miR-1302 hsa-miR-1303 hsa-miR-1304-3p hsa-miR-1305 hsa-miR-130a-3p hsa-miR-130a-5p hsa-miR-130b-3p hsa-miR-1323 hsa-miR-135a-5p hsa-miR-138-5p hsa-miR-140-5p hsa-miR-141-3p hsa-miR-142-5p hsa-miR-144-3p hsa-miR-148a-5p hsa-miR-152-3p hsa-miR-153-3p hsa-miR-155-3p hsa-miR-155-5p hsa-miR-15a-5p hsa-miR-15b-5p hsa-miR-16-5p hsa-miR-17-3p hsa-miR-17-5p hsa-miR-181a-5p
hsa-miR-181b-5p hsa-miR-181c-5p hsa-miR-182-3p hsa-miR-182-5p hsa-miR-18a-3p hsa-miR-18a-5p hsa-miR-190a-3p hsa-miR-190b-5p hsa-miR-192-3p hsa-miR-193a-3p hsa-miR-193b-3p hsa-miR-193b-5p hsa-miR-195-5p hsa-miR-196a-3p hsa-miR-197-3p hsa-miR-19a-3p hsa-miR-19b-3p hsa-miR-200a-3p hsa-miR-200a-5p hsa-miR-200c-3p hsa-miR-200c-5p hsa-miR-203a-3p hsa-miR-205-3p hsa-miR-205-5p hsa-miR-2052
hsa-miR-20a-3p hsa-miR-20a-5p hsa-miR-20b-5p hsa-miR-21-3p hsa-miR-21-5p hsa-miR-214-3p hsa-miR-216a-5p hsa-miR-216b-3p hsa-miR-217-5p hsa-miR-218-5p hsa-miR-22-3p hsa-miR-22-5p hsa-miR-221-3p hsa-miR-222-3p hsa-miR-223-3p hsa-miR-223-5p hsa-miR-2276-3p hsa-miR-23a-3p hsa-miR-23b-3p hsa-miR-24-3p hsa-miR-2467-3p hsa-miR-25-3p hsa-miR-25-5p hsa-miR-26a-1-3p hsa-miR-26a-2-3p
hsa-miR-26a-5p hsa-miR-26b-5p hsa-miR-27a-3p hsa-miR-27b-3p hsa-miR-2861 hsa-miR-296-3p hsa-miR-29a-3p hsa-miR-29a-5p hsa-miR-29b-3p hsa-miR-29c-3p hsa-miR-301a-3p hsa-miR-301a-5p hsa-miR-301b-3p hsa-miR-302a-3p hsa-miR-302a-5p hsa-miR-3065-3p hsa-miR-3116 hsa-miR-3122 hsa-miR-3127-5p hsa-miR-3144-3p hsa-miR-3152-3p hsa-miR-3175 hsa-miR-3187-5p hsa-miR-3191-5p hsa-miR-3192-5p
hsa-miR-32-5p hsa-miR-3201 hsa-miR-320a-3p hsa-miR-320c hsa-miR-326 hsa-miR-330-5p hsa-miR-335-5p hsa-miR-34a-3p hsa-miR-3529-3p hsa-miR-361-5p hsa-miR-3612 hsa-miR-363-3p hsa-miR-3652 hsa-miR-3658 hsa-miR-3659 hsa-miR-367-3p hsa-miR-3671 hsa-miR-3672 hsa-miR-3678-3p hsa-miR-370-5p hsa-miR-371a-5p hsa-miR-371b-5p hsa-miR-372-5p hsa-miR-373-5p hsa-miR-376a-5p
hsa-miR-377-3p hsa-miR-379-3p hsa-miR-379-5p hsa-miR-380-3p hsa-miR-382-5p hsa-miR-383-3p hsa-miR-384 hsa-miR-3913-5p hsa-miR-3918 hsa-miR-3976 hsa-miR-411-3p hsa-miR-423-5p hsa-miR-424-5p hsa-miR-425-5p hsa-miR-4252 hsa-miR-4254 hsa-miR-4259 hsa-miR-4272 hsa-miR-4282 hsa-miR-429 hsa-miR-4297 hsa-miR-4298 hsa-miR-4328 hsa-miR-4425 hsa-miR-4430
hsa-miR-4443 hsa-miR-4446-3p hsa-miR-4485-5p hsa-miR-4486 hsa-miR-4488 hsa-miR-4495 hsa-miR-4505 hsa-miR-4524b-3p hsa-miR-4639-5p hsa-miR-4653-3p hsa-miR-4656 hsa-miR-4661-3p hsa-miR-4662a-5p hsa-miR-4665-5p hsa-miR-4680-3p hsa-miR-4697-5p hsa-miR-4698 hsa-miR-4701-5p hsa-miR-4706 hsa-miR-4722-5p hsa-miR-4731-5p hsa-miR-4749-5p hsa-miR-4781-5p hsa-miR-4791 hsa-miR-4797-5p
hsa-miR-483-5p hsa-miR-484 hsa-miR-485-5p hsa-miR-486-5p hsa-miR-492 hsa-miR-494-3p hsa-miR-494-5p hsa-miR-496 hsa-miR-497-5p hsa-miR-5011-5p hsa-miR-503-5p hsa-miR-508-5p hsa-miR-510-3p hsa-miR-510-5p hsa-miR-512-5p hsa-miR-5189-5p hsa-miR-518c-3p hsa-miR-518c-5p hsa-miR-519a-3p hsa-miR-519c-3p hsa-miR-519d-3p hsa-miR-520a-5p hsa-miR-520d-5p hsa-miR-524-5p hsa-miR-525-5p
hsa-miR-532-5p hsa-miR-543 hsa-miR-545-3p hsa-miR-548aa hsa-miR-548ac hsa-miR-548ag hsa-miR-548ai hsa-miR-548ap-3p hsa-miR-548as-3p hsa-miR-548av-3p hsa-miR-548ba hsa-miR-548bb-3p hsa-miR-548d-3p hsa-miR-548h-3p hsa-miR-548o-3p hsa-miR-548p hsa-miR-548t-3p hsa-miR-548z hsa-miR-5581-5p hsa-miR-5584-3p hsa-miR-5586-3p hsa-miR-5694 hsa-miR-570-5p hsa-miR-571 hsa-miR-5787
hsa-miR-579-3p hsa-miR-588 hsa-miR-590-3p hsa-miR-603 hsa-miR-607 hsa-miR-6074 hsa-miR-612 hsa-miR-615-3p hsa-miR-616-5p hsa-miR-633 hsa-miR-634 hsa-miR-638 hsa-miR-650 hsa-miR-6512-3p hsa-miR-6512-5p hsa-miR-652-5p hsa-miR-656-3p hsa-miR-661 hsa-miR-664b-3p hsa-miR-6720-5p hsa-miR-6731-5p hsa-miR-6736-3p hsa-miR-6751-5p hsa-miR-6764-3p hsa-miR-6777-5p
hsa-miR-6787-3p hsa-miR-6802-3p hsa-miR-6803-5p hsa-miR-6817-3p hsa-miR-6823-5p hsa-miR-6824-3p hsa-miR-6826-5p hsa-miR-6838-5p hsa-miR-6842-3p hsa-miR-6846-5p hsa-miR-6848-5p hsa-miR-6849-3p hsa-miR-6860 hsa-miR-6864-3p hsa-miR-6873-3p hsa-miR-6880-3p hsa-miR-6884-5p hsa-miR-6885-3p hsa-miR-6889-5p hsa-miR-6890-3p hsa-miR-7-5p hsa-miR-7109-5p hsa-miR-7110-3p hsa-miR-718 hsa-miR-744-3p
hsa-miR-759 hsa-miR-766-3p hsa-miR-767-5p hsa-miR-769-3p hsa-miR-770-5p hsa-miR-7853-5p hsa-miR-7855-5p hsa-miR-7856-5p hsa-miR-8085 hsa-miR-8485 hsa-miR-873-3p hsa-miR-873-5p hsa-miR-889-5p hsa-miR-890 hsa-miR-922 hsa-miR-92a-1-5p hsa-miR-92a-3p hsa-miR-92b-3p hsa-miR-93-3p hsa-miR-93-5p hsa-miR-939-3p

microRNA set: positive regulation of ubiquitin-dependent protein catabolic process (GO:2000060)
